Gene list: Learning Disorders
Species: Homo sapiens
Database: Harmonizome dataset CTD Gene-Disease Associations
Link: http://ctdbase.org/detail.go?type=disease&acc=MESH:D007859
Set type: disease
Association: gene-disease associations by manual literature curation
Measurement: association by literature curation

Genes (1644):
SLC17A6, SLC17A7, SYP, BCL2, TH, MAPT, IL1B, HTR1A, APP, APOD, SIGMAR1, HMOX1, MICU1, VEGFA, RNF135, PNOC, GRIA1, NF1, TRH, HTR7, MECP2, ACHE, PRKN, PDE1B, POR,
FOS, CASP3, CAT, BAX, MAPK3, BDNF, TNF, MAPK1, JUN, TP53, EGR1, NOS2, IL6, AKT1, GFAP, GRIN1, SOD1, SOD2, PTGS2, RELA, CREB1, MAPK8, CYP3A4, GSK3B, GRIN2B,
NFKB1, CYP1A2, IGF1, CCL2, NFE2L2, CDKN1A, LHB, CCND1, GRIN2A, NFKBIA, TGFB1, DUSP1, CYP1A1, NR4A1, GABRA1, NR3C1, CASP9, HSPA5, GSR, COL1A1, IFNG, LPL, NR1I2, FAS, CYP2E1,
ALB, FN1, SERPINE1, GSTM1, DRD2, SREBF1, JUNB, ICAM1, PENK, BCL2L1, PRKCA, DDIT3, CEBPB, NQO1, PPARG, ABCB1, GAD1, GADD45A, IL10, TAC1, GABRG2, MAOA, HSPA8, ATF3, DUSP6,
MAPK9, CRH, CTNNB1, NR4A2, HMGCR, FSHB, CRYAB, SNCA, STAR, CCNA2, GJA1, CTSB, CAMK2A, MYC, NPY, VCAM1, EGR2, DRD1, STAT3, IGFBP3, IL2, CYCS, PRL, VIM, SRC,
HSPB1, ID2, ABCC2, GPT, NOS1, GSTP1, CXCL1, CYP11A1, CTSD, SGK1, SPP1, TTR, NOS3, GPX1, IRS1, CDK2, EZR, GATA3, GLUL, ALDH1A1, AR, EGFR, ABCC3, ABCG2, CYP1B1,
ARC, LDLR, GADD45B, HSP90AA1, FASN, GSTM2, CLU, POMC, HMGCS1, AGT, GAD2, PRKCB, CCN2, THBS1, CYP2B6, TIMP1, CASP8, GCLC, ESR1, NR1I3, CCNB1, APOE, ITPR1, SLC7A11, FGF2,
AHR, TRIB3, INHBA, ATF4, MKI67, CEBPA, PCNA, NEFH, HOMER1, GAPDH, BMP4, FABP4, KDR, HSP90B1, GABRB3, ABCA1, FOSL1, SLC1A3, HSPA1A, STAT1, GADD45G, MAPK14, FABP5, CCNE1, LCN2,
GOT1, MAP2K1, GSTM3, MBP, GNAI2, BNIP3, F2R, RGS2, KLF9, SLC18A2, TF, NEFL, FOSB, RAD51, PARP1, PON1, TNFRSF11B, HSPD1, G6PD, CASP7, CKB, CDC20, CDK1, PPARA, NCAM1,
SLC2A2, MMP9, ANXA5, CCL7, LITAF, CXCL8, PRKCD, CP, CITED2, TFRC, MAP2K2, GABRB2, LEP, SLC2A1, DNMT1, MAP2, CXCL2, GSTA4, GRIA2, HIF1A, CALR, ODC1, FYN, MDM2, MT1A,
CD40, SCARB1, RAF1, SULT1A1, CD44, PRKCE, TAGLN, CASP4, BAD, DNMT3B, ENC1, CDH1, APAF1, DKK1, PTK2B, ALAD, TPM1, PVALB, XDH, ADORA2A, CYBB, NUPR1, CYP19A1, CXCR4, RGS4,
CCND2, MARCKS, CDC42, CYP17A1, UGT1A1, E2F1, ARG2, NGF, MAP2K6, XIAP, UBE2C, MSMO1, IER3, GAP43, HSPA4, PPARGC1A, CCL3, CCN1, ATP5F1B, GSTA2, ACO2, CCND3, CD36, PLAT, CD14,
PPP1R15A, MT2A, GPX3, DDIT4, TNC, TLR4, TGFB2, S100A8, GRM5, EPO, GPX2, CTSL, SOCS3, FOSL2, SCD, NTRK2, PDE4B, MPO, BACE1, RAC1, BTG1, SLC1A2, F3, ACACA, ENO1,
SPARC, CTSK, CHAT, FKBP4, CAMK4, CAMKK2, ADIPOQ, IGFBP1, BTG2, NRP1, TXNIP, SRXN1, GPAM, DGAT2, CCL5, THRA, S100A11, HSPA9, TGFBR2, GAL, CDKN1C, TNFSF10, ASS1, EDN1, DNAJB1,
TSC22D1, EDNRB, CDKN1B, COMT, MMP2, IL4, KIF20A, MAOB, PKM, ALAS1, CXCL10, EIF4EBP1, GCK, AQP3, PDIA3, CD9, COL1A2, CYP7A1, PTK2, SLC1A5, TPM3, CNR1, ID3, RORA, MMP13,
CAMK2B, KLF4, HMGB2, CCNA1, SPON1, XBP1, IGFBP5, TJP1, IL1A, BCL2L11, ATF2, ALDOA, S100A9, G6PC1, GSTO1, PER2, DNAJB9, NR1H3, RRM2, MCM2, UCHL1, PTP4A1, IL18, TOP2A, CPT1A,
SLC1A4, CCNB2, MCM6, CAV1, HSD17B4, ACADM, FST, HSPE1, HSP90AB1, SLC22A2, TIMP2, INSIG1, UCP2, TUBA4A, FBXO32, TNFSF11, LDHA, HSPA1B, IDI1, MGLL, PRKCZ, FASLG, MAP1B, GCH1, SLC11A2,
ESR2, CD83, ITGB1, CDKN3, SLC32A1, FOXP1, GSTA3, GSTT1, CXCL12, LEF1, ANXA2, BBC3, ALDH2, CISH, S100A4, TSHB, IL1R1, HSPA2, THRB, SLC3A2, TGM2, FABP1, GDNF, PPP1R1B, GCLM,
KRAS, NES, COL4A1, SOCS2, SLC6A3, CDC6, CHEK1, CYP2D6, ATP5F1A, GLS, PDGFRA, APOA1, ANGPTL4, ACTB, CES2, PHGDH, DNMT3A, BMAL1, C3, ECH1, CFD, HBEGF, ACOX1, DPYSL3, ARHGEF7,
PDYN, SST, CYP3A5, GRIA3, NEDD9, TKT, GPX4, CHEK2, INSR, HMOX2, CHRNA4, TNFRSF1A, CALCA, CARTPT, ANXA4, ADRA1B, RTN4, SOCS1, FGFR1, VLDLR, MET, NFIB, INS, ANXA3, RHOA,
ABCC1, CASP1, ADM, PGR, NTF3, KLF5, STC2, CAMK2D, CDKN2A, CCK, GCNT2, AVP, ALCAM, VCAN, HDAC1, EPHX1, PDK4, PRDX2, SDHA, GSN, CALB1, ASNS, GDF15, ORM1, G0S2,
SDC1, SLC6A2, GSTA1, DRD3, LDHB, PIK3R3, DLAT, MTHFD2, RND3, UGT1A6, SEMA6A, JUND, OCLN, KRT8, PIK3R1, ANXA1, PER1, LBP, MTOR, PDGFRB, PRDX6, KPNA2, SLC39A8, IGF1R, ERN1,
GUSB, S100B, COL12A1, FBN1, EIF5, ACP5, BCHE, MMP3, SLC6A6, NFIX, SLC40A1, EIF2AK3, SLC2A4, ATP2A2, BRCA1, JAK1, SQSTM1, CD47, HSD17B1, RB1, FABP3, MCM5, IFIT1, LOXL2, NOCT,
MGST2, MXD1, RFC3, NEDD4L, AURKB, STMN1, BUB1B, NDRG1, TNFRSF10B, NRG1, IHH, AK4, THY1, PNPLA2, HSD11B2, SMAD3, CTSC, RELB, SERPINB2, CYP7B1, CASP12, SREBF2, COL6A3, SMAD7, NME1,
OLFML3, CXCL5, UNG, TSPO, PLAU, EMP1, NGFR, SLC1A1, ABAT, RRAD, TGFB3, ANKRD1, PLAUR, HK2, SPHK1, ADIPOR2, APOB, CDK4, BIN1, GRB10, IL12B, FHL2, DECR1, CSF2, ENPP2,
HNF4A, ACAA2, ALDOC, SOX11, ACSL5, ID1, EGR3, CREM, BHLHE40, CD93, ATM, PLIN2, LMCD1, SRM, VCL, SYNE1, CREBBP, IL33R, POU5F1, POLA1, WIPI1, GSTT2, CDK6, ACSL6, MGST1,
NFIL3, IFRD1, MGST3, GABRB1, BID, FGA, NAMPT, PKLR, IDH1, NUSAP1, HADH, MCL1, PTGS1, CYP2C9, NFKBIZ, BIRC5, GRIK5, IL1RN, LPAR1, HSD11B1, OPRM1, HSPH1, ANKRD12, PLXNA2, ME1,
LTF, MT3, GEM, ACADVL, GRIN2C, OGG1, RUNX2, AIFM1, NOTCH1, CDH2, PIP4K2A, TENM3, SLC7A5, PGK1, PHLDA1, WFDC2, PDLIM1, PBK, CCNF, TIMP3, CA2, AREG, NCF1, ZFP36L1, CFL1,
PPP2CA, PIM1, SLC2A3, GABRA4, TPI1, STRIP2, EPCAM, RARA, TUBB, CPT2, FLT1, SDC4, SLC16A1, PCK1, NUCLEOLIN, RUNX1, RAMP1, APEX1, GNAS, DHCR24, DDC, KIF2C, F2, COL6A1, NPTX2,
LMO7, RCAN2, CYP26A1, PLK1, IL12A, CHUK, NTS, USP18, SOD3, PTEN, CDCA8, BCAT1, ARHGDIA, RBL1, HSF1, ATP1A1, HGF, FDFT1, CENPF, CHRNB2, PLCB1, PPP3R1, OPRK1, IGFBP2, ASPH,
IFITM1, SP1, MGMT, MCM10, SQLE, SOX9, S100A6, GH1, TXN, IGFBP7, MAT2A, SPC25, VASP, AKT2, CFLAR, CCL4, ITPKA, IGFBP4, CCR2, ELOVL6, ECI1, USP2, BIRC3, ACTA2, ITGAM,
EDNRA, EIF3A, SELENOP, GPNMB, SLC20A1, CIRBP, EEF2K, HRAS, BHMT, SCN1A, DTNA, AQP4, CHRM2, IRS2, CASP2, GUCY1B1, AKAP12, CEBPD, CLDN1, SAT1, CTNND1, FRMD4A, PRKAR2B, SPSB1, ITGB5,
ACTG2, ADORA2B, EEF1A1, BAK1, HTR3A, SLC25A1, BUB1, HTR2C, GNRH1, TNFAIP3, GABRD, ALPL, CDC25C, EEF2, SCNN1A, BAG3, MSH2, KIF23, MALAT1, KLK6, SHMT2, DBN1, CDK5, SUCLG1, SLC5A5,
MAP3K5, MYCN, MEX3B, MMP1, TUBB2A, PLD1, RET, HTR2A, SLC13A3, SRGN, GLRX, FCGR2B, MSH6, HSD3B1, EPHX2, HSD17B7, TFPI2, INHBB, IGSF1, CALB2, PTPN3, TK1, CTSS, NEFM, CHAC1,
CST3, FKBP5, TACC3, NOL3, TUBB3, CTH, RASL11B, CMPK2, TNFRSF11A, CEP55, THNSL2, RGS17, RELN, ACTC1, S1PR1, STIP1, CCNG1, SULT2A1, FOXO3, LMNB1, MYBL2, SLPI, GABRA2, PDLIM7, GFRA1,
GOT2, PRDX1, L1CAM, ACSL1, NPTX1, PCK2, PSMB2, TPD52L1, SLC27A1, FADS2, MMP7, KLF6, ATP5F1E, PDCD5, SLCO3A1, ENO3, PFKP, IKBKG, MAP3K8, TUBB6, RCAN1, TRHR, AK5, IGF2, YWHAB,
TAT, MME, RGS9, EGF, BECN1, SLCO2B1, DGAT1, ATP5PD, NFE2L1, SLC22A7, CD68, GSTM5, FOXO1, APOA4, ATP1A2, PPP1R3C, AFP, PLPP3, EP300, GAS6, DUSP5, CYP2A6, GRK6, ME3, EMP2,
MFAP4, DDR1, SPTBN2, ETS2, SDC2, ACSL4, LPIN1, MAFB, NPR3, NR2F1, SHCBP1, TNS1, LGMN, RASGRP1, GDF10, MYLK, ARG1, MAFF, ZEB1, MEF2C, TGIF1, FBLN1, SLC16A3, H6PD, RBP1,
LRG1, ITGA5, PPP3CA, CENPM, COLEC12, KLF13, MCM4, CSF1, SFRP2, CLIC4, HADHB, ZFP36, SLC29A1, SPTBN1, ALOX5AP, CSTB, ASPM, E2F8, PCSK6, CH25H, MASP1, CDKN2C, WNT2B, NRXN3, SLC6A9,
SERPING1, IKBKB, FOXM1, PRC1, SFPQ, FAM107A, TNFRSF12A, RHOB, DCN, CYP51A1, CES1, H2AX, TFF1, PLTP, CYP26B1, RSAD2, CIDEA, ACAT2, ARNT, CCNE2, GNAL, MBNL3, ABR, ANTXR1, PLP1,
ATXN1, KRT19, DNAJA1, NID1, INHA, FLNB, CD74, CSNK2A1, PSMC5, AVPR1A, HMGCS2, SRD5A1, VWF, UBC, SOX4, SCD5, ADRB2, NT5DC2, MAP3K6, PHB1, KITLG, BMP2, PSEN1, EFNA1, RBM33,
NOVA1, PFDN5, EFNA3, SYT12, TSPAN5, CHRM3, MFGE8, NFAT5, NR1H4, BOK, RAC2, CELF2, VDAC2, PLN, PDIA4, HPRT1, ACLY, GHR, DHFR, SYN2, NR2F2, BMP6, CXCL14, PMAIP1, ADORA1,
CFB, S100A10, FOXQ1, PTPRD, ZBTB20, BLM, GRIA4, GPRC5B, EIF4G3, SATB2, LOX, AMPD3, ALDH1A3, TPM4, EHHADH, UHRF1, MAP3K1, ANTXR2, NAV2, CD151, PRNP, PDGFA, MIF, PRKACA, PSME1,
XRCC1, ACACB, LRP1, DDAH1, ADAMTS1, RNASE4, SERTAD4, SYT11, TMEM163, HES1, FLI1, MLLT3, TUBA1A, NFYB, SERPINI1, UGDH, COX6A2, GNG11, CX3CR1, ENPP3, CSF1R, KCNMA1, PHLDA3, PHLDA2, SAA3P,
CSRP3, IVNS1ABP, LAMA5, TXNRD1, RPS6KB1, COL3A1, LGALS3, TMPO, ATF6, ABCC5, ERBB3, CBS, CRP, GPD1, MDH1, TNFRSF1B, DYNLL1, CHKA, FUS, CALD1, GRM1, RYR2, ANGPT2, DKK3, ATP5F1D,
SRSF3, EFNB1, TRAIP, DLG4, GRIK2, JDP2, SCG2, PARVA, ABCG1, TTK, KIFC1, NOX4, PTGIS, PLSCR1, PPL, MELK, POLD1, MDK, NBL1, NSD2, ADCY7, TACSTD2, SPARCL1, NCAPD2, FGF1,
BLVRB, EXO1, LGALS1, DHCR7, SLC10A1, THBD, CKS2, ACO1, LHX2, ARHGAP26, CALML4, PLA2G4A, LAMB3, BTG3, CD59, ACKR3, TRAF2, HPGD, WNT4, CALM1, INHBE, CASP6, PLCD3, POPDC3, NMNAT2,
CTTN, RAD23A, GSS, SLC30A1, KLF10, MCM3, CKM, SLC2A5, CHRM1, NCF2, VDAC1, UNC5B, IFI44, OPRL1, FIGNL1, POLA2, FCGR2A, ATP2B2, CYP2C19, ACTA1, ACSL3, GABBR1, PROCR, AHCY, LUM,
PDK1, PSAT1, CX3CL1, JPH1, EFNB3, RELT, LPP, SCN8A, IGF2R, PSMB8, PAWR, COL5A2, CSRP1, AKAP9, TNFRSF19, MYH10, DSC2, FADS3, PTPRK, BHLHE41, CYBA, DNAJB4, NR3C2, PRLR, DHRS3,
AQP1, KRT5, UBE2I, RPS6KA3, FOXA2, HHEX, APCS, TGFA, WWOX, MAP4K4, PGD, NFYA, MAP7, ARHGEF2, RXRA, RASSF4, SLC20A2, SNRK, MAD2L1, GBP2, METRN, C1QTNF4, SIRT1, HKDC1, GGTA1P,
PSMB9, PSMB4, PVR, UBE2T, MTTP, ERRFI1, SLC12A2, IFI30, CHPT1, PBX1, ETFB, PSMC3, GM2A, KEAP1, NCOA7, LYZ, SERINC2, TMSB10, GPER1, NEUROD1, STEAP1, TNFSF9, NDUFA5, INSIG2, RRM1,
NFKB2, CBR3, HDC, APLP1, RALGPS2, GPC1, SLIT2, HIGD1A, FBN2, GAMT, DUSP10, SLC6A8, KCNH2, CYP27A1, CDC25B, POLE, GALM, SMOC2, ATP10A, GRB14, H19, PCDH7, LSP1, HIPK2, TPX2,
SLC25A20, VIP, PLK2, FZD8, HPCAL4, BCL6, TIPARP, COL11A1, SERPINE2, FOXP2, COCH, ATP1A3, PAK2, RBMS1, ARAF, NGEF, PRDX5, RAMP2, ASPA, RAN, RAD50, HERPUD1, CD80, HSD3B2, SLC6A4,
PPARD, HNRNPA2B1, GSTK1, TMEM63A, ISYNA1, CD8A, FANCD2, PAK1, MMAB, TANK, CABLES1, ERCC1, IL2RA, ATP7A, GPD2, ECHS1, GUCY1A1, HSD17B2, C1S, PDIA6, NCAPG2, PLS3, AXIN2, PIGA, PTHLH,
PLCG1, HAL, KLHL24, ALDOB, FUBP1, GNA12, GALE, MID1IP1, WWTR1, DUSP14, MGP, RNF19B, PLEKHB1, FA2H, CDC25A, GABBR2, BCAR1, TUBB2B, FABP7, BIK, LRP11, FTL, HRH1, UBE2N, RRAS,
LIMA1, PKP2, NTRK3, GAS7, IDH2, FGF21, IFIT3, CYP3A7, ATP2B1, CDH11, AK1, HSD17B10, KIF15, SRSF2, GREB1, GINS2, TIA1, GRIN3B, CAPZB, PDE10A, CLN8, SLC44A1, RIPK4, FDPS, DUT,
EZH2, MYH6, NANOG, KCNK1, SULF1, CACNA1A, PELI1, AURKA, DIO2, CTSH, OGT, SLC7A2, TNFAIP2, SESN2, CHDH, GPR88, NDRG2, DUSP4, P4HB, SERPINH1, ZMIZ1, KRT4, TNFSF13, ERBB2, LGALS3BP,
RBM3, ELF3, NTRK1, RGCC, CREG1, ADAM9, UBE2L6, NPPA, ABHD2, STX3, KNSTRN, ALDH9A1, RGS16, PTX3, TBX3, KRT18, PTTG1, FMO1, CCKBR, PRSS8, GTSE1, COQ8A, CBLN1, TMPRSS2, CD38,
SLC27A2, MCM7, RACGAP1, CLDN4, RPSA, MMP14, BGLAP, LEPR, MOBP, FZD1, NTNG1, TCF7L2, FNBP1, DNM1, ANO3, FLRT2, LRPAP1, VAMP1, FAT1, CKAP2, ST6GAL1, EEF1G, PRKAA2, ISG20, TMEM97,
PROS1, RAD51AP1, LCAT, ENO2, CXCL9, PMEPA1, AK3, EIF4G2, PSMC6, CD4, HNRNPDL, FTH1, TLR2, ITGA6, ATRX, KLF2, ZFAND2A, ISG15, TUBA8, FXYD1, PIK3CA, EPHB3, ABCB10, DBI, SNAI1,
DSP, RPA2, TWIST1, SPRR1A, MEF2A, DDIT4L, PRKCG, ST3GAL1, PPP1R16B, PAM, MCAM, SULF2, PSMA2, PSRC1, ABCG5, SYT1, BAIAP2L1, SULT2B1, CD81, G2E3, FGD4, PLEKHA6, CPE, SMOX, PRSS23,
PPARGC1B, GLIPR1, LY96, PDHB, GSK3A, ACADS, CMBL, ERBB4, POU2F1, STK39, SERPINA1, ACTG1, PROC, PLCD4, TRIM54, SLC25A24, NXN, CD3E, EBP, ADAM17, PSAP, OGDH, ACADL, SERPINF1, C1QA,
ADD3, NR0B2, HSPB8, MYL9, CXCL3, EIF2A, CLMN, F11, PSMD8, DACT2, ARL4C, PGM2L1, MYO1E, CAP2, TJP3, HES5, KLF11, BASP1, GRK5, IL6R, H2BC21, IFITM3, MT-CO2, NEDD4, APLP2,
MIR150, CYSTM1, STAT6, SLC39A14, SLC25A4, NFIA, OPTN, NRP2, ETV5, TTC3, BCL10, MAP1A, MRPL18, AKTIP, CELSR1, SPINT1, GYPC, CRABP1, ABCA5, ASGR1, PSD3, KALRN, MCF2L, BMI1, PEA15,
SELP, NHERF1, KRT17, SLC22A4, TRIP13, SMAD2, FADS1, LIF, AKR7A3, GLDC, MRAS, IL1RAP, FZD2, RRAS2, TAGLN2, CS, RBPMS, HBP1, ALAS2, KIF1B, TNNI3, AHNAK, TFPI, SERPINA7, IFNGR1,
AVPI1, GNAO1, SEMA5A, CLTB, TSC22D3, PLA2G2A, RXRG, LRRN1, CRHBP, CDH8, INPP5D, FBLIM1, WLS, PPP2R5A, TLE3, ZIC1, F2RL1, ERP29, MUC1
